Compound: sufentanil
Species: Homo sapiens
Database: DrugCentral

Targets (4):
- SLC22A1 (solute carrier family 22 member 1): pIC50 4.71; transporter
- OPRM1 (opioid receptor mu 1): agonist; mechanism of action; pEC50 8.13; gpcr
- OPRK1 (opioid receptor kappa 1): pEC50 6.7; gpcr
- OPRD1 (opioid receptor delta 1): pKi 7.301; gpcr
